GO term: maintenance of protein location in mitochondrion
Species: Rattus norvegicus
Database: Gene Ontology annotations
Description: Any process in which a protein is maintained in a specific location in a mitochondrion, and is prevented from moving elsewhere.
Identifier: GO:0072656
Parent terms: is a maintenance of protein localization in organelle; part of protein localization to mitochondrion
Aspect: biological process
Evidence codes: IEA electronic annotation; ISO sequence orthology

Genes annotated directly (5):
- Pink1 (PTEN induced kinase 1): involved in, IEA; ISO
- Hk1 (hexokinase 1): involved in, ISO
- Akt1 (AKT serine/threonine kinase 1): involved in, ISO
- Tspo (translocator protein): involved in, IEA; ISO
- Hk2 (hexokinase 2): involved in, ISO
